# regulation of translational termination (GO:0006449)

Organism: Mus musculus
Source: miEAA, GO Annotations indirect mature

microRNAs (13):
mmu-miR-429-3p, mmu-miR-10b-5p, mmu-miR-200b-3p, mmu-miR-1894-5p, mmu-miR-200c-3p, mmu-miR-374c-5p, mmu-miR-760-5p, mmu-miR-339-5p, mmu-miR-17-5p, mmu-miR-3473c, mmu-miR-7b-5p, mmu-miR-10a-5p, mmu-miR-343
